# Basal Cell Bladder Human

Organism: Homo sapiens
Source: Enrichr library CellMarker 2024
Set type: marker genes of a cell type
Resource: http://bio-bigdata.hrbmu.edu.cn/CellMarker/

Genes (12):
CDH3, KRT1, KRT14, KRT15, KRT16, KRT17, KRT5, KRT6A, KRT6B, KRT72, STAT3, TFAP2C
